GO term: phosphatidylserine metabolic process
Species: Rattus norvegicus
Database: Gene Ontology annotations
Description: The chemical reactions and pathways involving phosphatidylserines, any of a class of glycerophospholipids in which the phosphatidyl group is esterified to the hydroxyl group of L-serine. They are important constituents of cell membranes.
Identifier: GO:0006658
Synonyms: phosphatidylserine metabolism
Parent terms: is a modified amino acid metabolic process; is a glycerophospholipid metabolic process
Child terms with annotated genes: phosphatidylserine biosynthetic process (3); phosphatidylserine catabolic process (4); phosphatidylserine acyl-chain remodeling (5)
Aspect: biological process
Evidence codes: IDA direct assay; IEA electronic annotation; ISO sequence orthology; ISS sequence or structural similarity

Genes annotated directly (7):
- Lipc (lipase C, hepatic type): involved in, IDA PMID:2223857
- Pla2g10 (phospholipase A2, group X): involved in, ISS; ISO
- Pla2g15 (phospholipase A2, group XV): involved in, ISS; IEA; ISO
- Pla2g3 (phospholipase A2, group III): involved in, IEA; ISO
- Serinc1 (serine incorporator 1): involved in, IDA PMID:16120614
- Serinc2 (serine incorporator 2): involved in, IDA PMID:16120614
- Serinc5 (serine incorporator 5): involved in, IDA PMID:16120614

Further genes annotated to more specific terms (12):
- Abhd12 (abhydrolase domain containing 12, lysophospholipase)
- Abhd12b (abhydrolase domain containing 12B)
- Abhd16a (abhydrolase domain containing 16A, phospholipase)
- Abhd16b (abhydrolase domain containing 16B)
- Lpcat3 (lysophosphatidylcholine acyltransferase 3)
- Lpcat4 (lysophosphatidylcholine acyltransferase 4)
- Mboat1 (membrane bound glycerophospholipid O-acyltransferase 1)
- Mboat2 (membrane bound glycerophospholipid O-acyltransferase 2)
- Pla2g2f (phospholipase A2, group IIF)
- Plscr1 (phospholipid scramblase 1)
- Ptdss1 (phosphatidylserine synthase 1)
- Ptdss2 (phosphatidylserine synthase 2)
